# DNA endonuclease activity (GO:0004520)

Organism: Homo sapiens
Source: miEAA, GO Annotations indirect mature

microRNAs (271):
hsa-let-7a-2-3p, hsa-let-7c-3p, hsa-let-7g-3p, hsa-miR-1-3p, hsa-miR-100-5p, hsa-miR-106b-3p, hsa-miR-1183, hsa-miR-1197, hsa-miR-1200, hsa-miR-1207-5p, hsa-miR-1226-3p, hsa-miR-1226-5p, hsa-miR-122b-3p, hsa-miR-1237-3p, hsa-miR-1237-5p, hsa-miR-124-3p, hsa-miR-1245a, hsa-miR-1252-5p, hsa-miR-1271-5p, hsa-miR-1273h-3p, hsa-miR-128-3p, hsa-miR-1292-5p, hsa-miR-1293, hsa-miR-1296-3p, hsa-miR-1303,
hsa-miR-130b-5p, hsa-miR-135a-3p, hsa-miR-1468-3p, hsa-miR-146a-5p, hsa-miR-146b-5p, hsa-miR-15a-5p, hsa-miR-15b-5p, hsa-miR-16-5p, hsa-miR-17-5p, hsa-miR-182-5p, hsa-miR-1827, hsa-miR-183-3p, hsa-miR-183-5p, hsa-miR-185-3p, hsa-miR-185-5p, hsa-miR-1909-3p, hsa-miR-1914-3p, hsa-miR-1915-3p, hsa-miR-192-5p, hsa-miR-193b-3p, hsa-miR-193b-5p, hsa-miR-195-5p, hsa-miR-196a-3p, hsa-miR-196a-5p, hsa-miR-196b-3p,
hsa-miR-196b-5p, hsa-miR-1976, hsa-miR-19a-3p, hsa-miR-19b-3p, hsa-miR-200b-3p, hsa-miR-200c-3p, hsa-miR-21-3p, hsa-miR-210-3p, hsa-miR-2110, hsa-miR-216a-3p, hsa-miR-23a-5p, hsa-miR-23b-5p, hsa-miR-26b-5p, hsa-miR-27a-3p, hsa-miR-27a-5p, hsa-miR-27b-3p, hsa-miR-2909, hsa-miR-298, hsa-miR-3065-5p, hsa-miR-30a-5p, hsa-miR-30b-5p, hsa-miR-30c-5p, hsa-miR-30d-5p, hsa-miR-30e-3p, hsa-miR-30e-5p,
hsa-miR-3124-3p, hsa-miR-3127-3p, hsa-miR-3148, hsa-miR-3155a, hsa-miR-3155b, hsa-miR-3166, hsa-miR-3170, hsa-miR-3175, hsa-miR-3184-5p, hsa-miR-3190-3p, hsa-miR-324-3p, hsa-miR-329-3p, hsa-miR-331-3p, hsa-miR-331-5p, hsa-miR-34a-5p, hsa-miR-3609, hsa-miR-3613-3p, hsa-miR-362-3p, hsa-miR-3681-3p, hsa-miR-373-3p, hsa-miR-375-3p, hsa-miR-3925-5p, hsa-miR-3927-3p, hsa-miR-3929, hsa-miR-3973,
hsa-miR-423-5p, hsa-miR-424-5p, hsa-miR-4263, hsa-miR-4271, hsa-miR-4278, hsa-miR-4279, hsa-miR-4282, hsa-miR-4289, hsa-miR-429, hsa-miR-4306, hsa-miR-4324, hsa-miR-4427, hsa-miR-4434, hsa-miR-4446-5p, hsa-miR-4452, hsa-miR-4477a, hsa-miR-4478, hsa-miR-4481, hsa-miR-4483, hsa-miR-4488, hsa-miR-4499, hsa-miR-4510, hsa-miR-4516, hsa-miR-4530, hsa-miR-455-5p,
hsa-miR-4633-3p, hsa-miR-4644, hsa-miR-4649-3p, hsa-miR-4650-3p, hsa-miR-4651, hsa-miR-4662a-3p, hsa-miR-4662a-5p, hsa-miR-4676-5p, hsa-miR-4678, hsa-miR-4697-5p, hsa-miR-4708-3p, hsa-miR-4711-3p, hsa-miR-4722-3p, hsa-miR-4722-5p, hsa-miR-4723-5p, hsa-miR-4724-5p, hsa-miR-4725-3p, hsa-miR-4726-3p, hsa-miR-4745-5p, hsa-miR-4752, hsa-miR-4753-3p, hsa-miR-4755-5p, hsa-miR-4756-3p, hsa-miR-4763-3p, hsa-miR-4766-5p,
hsa-miR-4768-3p, hsa-miR-4768-5p, hsa-miR-4771, hsa-miR-4779, hsa-miR-484, hsa-miR-485-5p, hsa-miR-486-3p, hsa-miR-486-5p, hsa-miR-491-5p, hsa-miR-493-5p, hsa-miR-497-5p, hsa-miR-498-5p, hsa-miR-499b-5p, hsa-miR-5006-3p, hsa-miR-500a-5p, hsa-miR-5088-3p, hsa-miR-511-5p, hsa-miR-5194, hsa-miR-520g-3p, hsa-miR-520h, hsa-miR-544b, hsa-miR-548ah-5p, hsa-miR-548aj-5p, hsa-miR-548aw, hsa-miR-548f-5p,
hsa-miR-548g-5p, hsa-miR-548m, hsa-miR-548x-5p, hsa-miR-5698, hsa-miR-5703, hsa-miR-575, hsa-miR-580-3p, hsa-miR-590-3p, hsa-miR-592, hsa-miR-597-5p, hsa-miR-6077, hsa-miR-608, hsa-miR-6127, hsa-miR-6129, hsa-miR-6130, hsa-miR-6133, hsa-miR-615-3p, hsa-miR-617, hsa-miR-634, hsa-miR-642a-5p, hsa-miR-6500-5p, hsa-miR-6505-3p, hsa-miR-651-3p, hsa-miR-6512-5p, hsa-miR-660-3p,
hsa-miR-665, hsa-miR-6721-5p, hsa-miR-6722-3p, hsa-miR-6727-3p, hsa-miR-6731-5p, hsa-miR-6734-5p, hsa-miR-6738-5p, hsa-miR-6747-3p, hsa-miR-6756-3p, hsa-miR-6758-5p, hsa-miR-6760-5p, hsa-miR-6762-3p, hsa-miR-6764-5p, hsa-miR-6770-5p, hsa-miR-6780b-5p, hsa-miR-6782-5p, hsa-miR-6789-5p, hsa-miR-6791-3p, hsa-miR-6795-5p, hsa-miR-6796-3p, hsa-miR-6805-5p, hsa-miR-6808-5p, hsa-miR-6809-3p, hsa-miR-6809-5p, hsa-miR-6824-5p,
hsa-miR-6825-5p, hsa-miR-6829-3p, hsa-miR-6829-5p, hsa-miR-6830-3p, hsa-miR-6831-5p, hsa-miR-6833-3p, hsa-miR-6833-5p, hsa-miR-6834-5p, hsa-miR-6838-5p, hsa-miR-6840-3p, hsa-miR-6844, hsa-miR-6846-5p, hsa-miR-6848-5p, hsa-miR-6855-5p, hsa-miR-6856-5p, hsa-miR-6858-3p, hsa-miR-6869-5p, hsa-miR-6870-5p, hsa-miR-6873-5p, hsa-miR-6874-5p, hsa-miR-6878-5p, hsa-miR-6884-5p, hsa-miR-6887-5p, hsa-miR-6888-5p, hsa-miR-6890-3p,
hsa-miR-6890-5p, hsa-miR-6893-5p, hsa-miR-7106-5p, hsa-miR-7111-5p, hsa-miR-7153-5p, hsa-miR-7160-5p, hsa-miR-765, hsa-miR-7977, hsa-miR-8062, hsa-miR-8079, hsa-miR-8084, hsa-miR-8085, hsa-miR-8485, hsa-miR-873-3p, hsa-miR-922, hsa-miR-935, hsa-miR-940, hsa-miR-96-5p, hsa-miR-99a-3p, hsa-miR-99a-5p, hsa-miR-99b-3p
